Organism: Homo sapiens
Source: miEAA, NPInter mature

microRNAs (41):
hsa-miR-15b-3p, hsa-miR-765, hsa-miR-149-3p, hsa-miR-4328, hsa-miR-374b-3p, hsa-miR-552-3p, hsa-miR-210-3p, hsa-miR-619-3p, hsa-miR-629-3p, hsa-miR-576-3p, hsa-miR-217-5p, hsa-miR-1264, hsa-miR-296-3p, hsa-miR-3153, hsa-miR-655-3p, hsa-miR-181a-3p, hsa-miR-495-3p, hsa-miR-125a-3p, hsa-miR-20a-3p, hsa-miR-25-3p, hsa-miR-545-3p, hsa-miR-140-3p, hsa-miR-363-3p, hsa-miR-92b-3p, hsa-miR-92a-1-5p,
hsa-miR-124-3p, hsa-miR-367-3p, hsa-miR-330-3p, hsa-miR-125b-1-3p, hsa-miR-670-3p, hsa-miR-34b-3p, hsa-miR-219a-1-3p, hsa-miR-369-3p, hsa-miR-363-5p, hsa-miR-4319, hsa-miR-5688, hsa-miR-1255b-5p, hsa-miR-1255a, hsa-miR-624-3p, hsa-miR-647, hsa-miR-32-3p

microRNA set: TMEM50A
